Gene set: Metapathway biotransformation Phase I and II
Species: Homo sapiens
Database: Harmonizome dataset WikiPathways Pathways 2024
Link: https://www.wikipathways.org/pathways/WP702.html
Set type: pathway
Association: protein-pathway associations from curated pathways
Measurement: association by literature curation

Genes (183):
AKR1A1, AKR1B1, AKR1B10, AKR1C1, AKR1C2, AKR1C3, AKR1C4, AKR1D1, AKR7A2, AKR7A3, ASPNAT, BAAT, CHST1, CHST10, CHST11, CHST12, CHST13, CHST14, CHST2, CHST3, CHST4, CHST5, CHST6, CHST7, CHST8,
CHST9, COMT, CYP11A1, CYP11B1, CYP11B2, CYP17A1, CYP19A1, CYP1A1, CYP1A2, CYP1B1, CYP20A1, CYP21A2, CYP24A1, CYP26A1, CYP26B1, CYP26C1, CYP27A1, CYP27B1, CYP27C1, CYP2A13, CYP2A6, CYP2A7, CYP2B6, CYP2C18, CYP2C19,
CYP2C8, CYP2C9, CYP2D6, CYP2E1, CYP2F1, CYP2J2, CYP2R1, CYP2S1, CYP2U1, CYP2W1, CYP39A1, CYP3A4, CYP3A43, CYP3A5, CYP3A7, CYP46A1, CYP4B1, CYP4F11, CYP4F12, CYP4F2, CYP4F22, CYP4F3, CYP4F8, CYP4V2, CYP4X1,
CYP4Z1, CYP51A1, CYP7A1, CYP7B1, CYP8B1, EPHX1, EPHX2, FMO1, FMO2, FMO3, FMO4, FMO5, GAL3ST1, GAL3ST2, GAL3ST3, GAL3ST4, GLYAT, GLYATL1, GLYATL2, GPX2, GPX3, GPX4, GPX5, GSR, GSS,
GSTA1, GSTA2, GSTA3, GSTA4, GSTA5, GSTCD, GSTK1, GSTM1, GSTM2, GSTM3, GSTM4, GSTM5, GSTO1, GSTO2, GSTP1, GSTT2, GSTT2B, GSTZ1, HNMT, HS2ST1, HS3ST1, HS3ST2, HS3ST3A1, HS3ST3B1, HS3ST4,
HS3ST5, HS3ST6, HS6ST1, HS6ST2, HS6ST3, INMT, KCNAB1, KCNAB2, KCNAB3, LOC124905408, MGST1, MGST2, MGST3, NAA20, NAA30, NAA40, NAA50, NAA80, NAT10, NAT14, NAT2, NAT8, NAT9, NDST1, NDST2,
NDST3, NDST4, NNMT, SULT1A1, SULT1A2, SULT1A4, SULT1B1, SULT1C2, SULT1C3, SULT1C4, SULT1E1, SULT2A1, SULT2B1, SULT4A1, SULT6B1, TPMT, UGT1A1, UGT1A10, UGT1A3, UGT1A4, UGT1A5, UGT1A6, UGT1A7, UGT1A9, UGT2A1,
UGT2A2, UGT2A3, UGT2B11, UGT2B15, UGT2B17, UGT2B28, UGT2B4, UGT2B7
